Organism: Rattus norvegicus
Source: Gene Ontology annotations
Aspect: molecular function
Evidence codes: NAS non-traceable author statement; TAS traceable author statement

Genes annotated directly (1):
- Sbp (spermine binding protein): enables, TAS PMID:3818623

Complexes and other annotated entities (3):
- Inward rectifying potassium channel complex, Kir6.2-SUR2A: enables, NAS PMID:20086079
- Inward rectifying potassium channel complex, Kir6.2-SUR2B: enables, NAS PMID:20086079
- Inward rectifying potassium channel complex, Kir6.2-SUR1: enables, NAS PMID:20086079

Further genes annotated to more specific terms (3):
- Sat1 (spermidine/spermine N1-acetyl transferase 1)
- Satl1 (spermidine/spermine N1-acetyl transferase-like 1)
- Amd1 (adenosylmethionine decarboxylase 1)

GO term: polyamine binding
Binding to a polyamine, an organic compound containing two or more amino groups.
Identifier: GO:0019808
Parent terms: is a amine binding
Child terms with annotated genes: spermidine binding (2); putrescine binding (1)
